# microcephaly, epilepsy, and diabetes syndrome 1

Organism: Xenopus laevis
Source: Alliance of Genome Resources disease annotations
Evidence codes: IEA electronic annotation

A microcephaly, epilepsy, and diabetes syndrome that has material basis in homozygous or compound heterozygous mutation in the IER3IP1 gene on chromosome 18q21.

Associated genes (2):
- ier3ip1.L (immediate early response 3 interacting protein 1 L homeolog): implicated via orthology, IEA based on IER3IP1 (Hsa)
- ier3ip1.S (immediate early response 3 interacting protein 1 S homeolog): implicated via orthology, IEA based on IER3IP1 (Hsa)

Identifier: DOID:0070830
Synonyms: IER3IP1-RELATED CONDITION; MEDS1
Parent terms: is a microcephaly, epilepsy, and diabetes syndrome
